# XBP1 (Xbp1p)

Organism: Saccharomyces cerevisiae
Source: TFLink, small-scale evidence

Targets (9):
- CLB2 (B-type cyclin CLB2): chromatin immunoprecipitation array,full identification by RNA sequencing,northern blot,reverse transcription pcr [Yeastract]; PMID 16264235, 11340165, 15343339, 24204289, 10611226, 24170807
- CYS3 (cystathionine gamma-lyase CYS3): chromatin immunoprecipitation assay,northern blot [Yeastract]; PMID 16264235, 10611226, 24170807, 19124666
- NDT80 (transcription factor NDT80): chromatin immunoprecipitation assay,northern blot [Yeastract]; PMID 10611226, 24170807, 19124666
- RPA135 (DNA-directed RNA polymerase I core subunit RPA135): chromatin immunoprecipitation assay,reverse transcription pcr [Yeastract]; PMID 25421713, 24170807, 19124666
- DIT1 (Dit1p): northern blot [Yeastract]; PMID 10611226, 24170807
- CLN1 (cyclin CLN1): array technology/partial DNA sequence identification by hybridization,full identification by RNA sequencing,northern blot [Yeastract]; PMID 16264235, 9343412, 16880382, 24204289, 10611226, 24170807
- CLN2 (cyclin CLN2): array technology/partial DNA sequence identification by hybridization,chromatin immunoprecipitation assay,full identification by RNA sequencing,northern blot [Yeastract]; PMID 9343412, 16880382, 24204289, 24170807, 19124666
- CLN3 (cyclin CLN3): chromatin immunoprecipitation assay,northern blot [Yeastract]; PMID 16264235, 9343412, 24204289, 10611226, 16264236, 24170807
- SMF2 (divalent metal ion transporter SMF2): array technology/partial DNA sequence identification by hybridization,full identification by RNA sequencing,northern blot [Yeastract]; PMID 24170807, 10611226, 16880382, 24204289
